Organism: Homo sapiens
Source: Harmonizome dataset HMDB Metabolites of Enzymes
Set type: metabolite
Association: protein-metabolite associations by manual literature curation
Measurement: association by literature curation

Genes (34):
APOA1, APOA4, APOA5, APOB, APOC3, APOE, CD36, CEL, CES1, CETP, CPT1A, CPT1B, CPT2, DGAT1, DGAT2, LIPA, LIPC, LIPE, LIPF, LIPG, LPL, MGLL, MOGAT1, MOGAT2, MOGAT3,
MTTP, P4HB, PLB1, PNLIP, PNLIPRP1, PNLIPRP2, PNPLA3, PNPLA4, SLC27A1

Set: TG(16:1(9Z)/22:4(7Z,10Z,13Z,16Z)/20:5(5Z,8Z,11Z,14Z,17Z))
Link: http://www.hmdb.ca/metabolites/HMDB48893
